Drugs and their targets in the Therapeutic Target Database (DSigDB)
Organism: Homo sapiens

CHEMBL389248: inhibitor of GNRHR
CHEMBL219532: inhibitor of GNRHR
NBI-42902: inhibitor of GNRHR
CHEMBL415432: inhibitor of GNRHR
CHEMBL427438: inhibitor of GNRHR
CHEMBL411337: inhibitor of GNRHR
CHEMBL373724: inhibitor of GNRHR
CHEMBL268297: inhibitor of GNRHR
Cetrorelix: antagonist of GNRHR; drug s of GNRHR
CHEMBL389945: inhibitor of GNRHR
Degarelix: inhibitor of GNRHR
Acyline: inhibitor of GNRHR
CHEMBL428484: inhibitor of GNRHR
Orgalutran: antagonist of GNRHR; drug s of GNRHR
GONADORELIN: agonist of GNRHR; inhibitor of GNRHR; drug s of GNRHR
CHEMBL441211: inhibitor of GNRHR
CHEMBL227861: inhibitor of GNRHR
CHEMBL219061: inhibitor of GNRHR
CHEMBL228197: inhibitor of GNRHR
CHEMBL387499: inhibitor of GNRHR
CHEMBL415659: inhibitor of GNRHR
CHEMBL414344: inhibitor of GNRHR
CHEMBL425486: inhibitor of GNRHR
CHEMBL425813: inhibitor of GNRHR
Sufugolix: inhibitor of GNRHR
Leuprolide acetate: agonist of GNRHR; drug s of GNRHR
CHEMBL227451: inhibitor of GNRHR
CHEMBL435141: inhibitor of GNRHR
CHEMBL409044: inhibitor of GNRHR
TAK-385: antagonist of GNRHR; drug s of GNRHR
Leuprorelin: inhibitor of GNRHR
CHEMBL427269: inhibitor of GNRHR
CHEMBL429527: inhibitor of GNRHR
CHEMBL436874: inhibitor of GNRHR
CHEMBL438239: inhibitor of GNRHR
CHEMBL71917: inhibitor of GNRHR
CHEMBL373725: inhibitor of GNRHR
CHEMBL434371: inhibitor of GNRHR
CHEMBL388369: inhibitor of GNRHR
NAFARELIN: agonist of GNRHR; drug s of GNRHR
